Prolonged RR Interval (MP:0010506)
Mus musculus, Enrichr library KOMP2 Mouse Phenotypes 2022

Set type: genes associated with a phenotype
Resource: https://www.mousephenotype.org/

Genes (96):
Atp8b1 Wbp1l Tor1a Nfat5 Uhrf2 Hcrt Gabra2 Kcna7 Mmab Spa17 Dcps Pla2g10 Smarcc2 Ist1 Masp1 Hcn1 Got1 Hipk3 Ptpn18 Chmp2b Gabre Slc6a6 Cyp27a1 Arv1 Bbox1
Usp38 Ubap2l Myo6 Spty2d1 Scoc Il33 Tmem60 Unc45a Brd3 Arl5a Ubl7 Ogn Nadsyn1 Dpp8 Maged1 Cpa5 Cap2 P3h1 Tnfrsf17 Rfc5 Dmp1 Pcm1 Psors1c2 Scarb1 Tex2
Sppl3 Gbp2 Scarb2 Mmaa Rab3gap2 Ndufa6 Ndufa8 Agpat1 Tox Pepd Spock1 Slc29a1 Rnd2 Lamtor3 Smpdl3a Afap1l2 Lmtk2 Il18r1 Lcorl Lsm1 Gatm Smo Poli Zdhhc22 Eif3k
Nfix Tfap4 Ccdc28a Dgkb Nav1 Mindy2 Rab4a Efhb Dennd5b Zbed6 Pygm Tat Pak2 Vgf Ndrg1 Tmem203 Anapc7 Ccr6 Trim55 Tbcc Six1
